C1RL (Homo sapiens): relations recorded in curated interaction databases

C1RL interacts with C1R (IntAct/BioGRID) [PMID 28514442, 33961781]; FBXO2 (BioGRID) [PMID 33961781]; FBXO6 (BioGRID) [PMID 22268729]; GUCA1B (BioGRID) [PMID 33961781]; HNRNPH1 (BioGRID) [PMID 26760575]; HP (HPRD) [PMID 15385675]; LY86 (BioGRID) [PMID 33961781]; PTBP3 (BioGRID) [PMID 33961781]; SPP1 (BioGRID) [PMID 22779921]; TGOLN2 (BioGRID) [PMID 35696571].